# pancreatic A cell differentiation

Organism: Bos taurus
Source: Gene Ontology annotations
Aspect: biological process
Evidence codes: IEA electronic annotation; ISS sequence or structural similarity

The process in which relatively unspecialized cells acquire specialized structural and functional features of a pancreatic A cell. A pancreatic A cell is a cell in the pancreas that secretes glucagon.

Genes annotated directly (3):
- ARX (aristaless related homeobox): involved in, IEA
- INSM1 (INSM transcriptional repressor 1): involved in, ISS
- RFX6 (regulatory factor X6): involved in, IEA

Further genes annotated to more specific terms (1):
PAX6

Identifier: GO:0003310
Synonyms: pancreatic alpha cell differentiation
Parent terms: is a enteroendocrine cell differentiation; part of endocrine pancreas development
Child terms with annotated genes: pancreatic A cell development (1)
